# Interleukin-1 Processing R-HSA-448706

Organism: Homo sapiens
Source: Enrichr library Reactome 2022
Set type: genes taking part in a curated pathway
Resource: https://reactome.org/download-data

Genes (9):
IL1A, CTSG, RELA, IL1B, NFKB2, IL18, GSDMD, NFKB1, CASP1
